nephronophthisis 4
Xenopus tropicalis, Alliance of Genome Resources disease annotations

A nephronophthisis that has material basis in mutation in the NPHP4 gene on chromosome 1p36.31.

Identifier: DOID:0111115
Synonyms: juvenile nephronophthisis 4; NPHP4
Parent terms: is a nephronophthisis
Evidence codes: IEA electronic annotation

Associated genes (2):
- nphp4 (nephrocystin 4): implicated via orthology, IEA based on NPHP4 (Hsa), Nphp4 (Mmu)
- nphp4.2 (nephronophthisis 4, gene 2): implicated via orthology, IEA based on NPHP4 (Hsa), Nphp4 (Mmu)
